# attachment of GPI anchor to protein

Organism: Xenopus tropicalis
Source: Gene Ontology annotations
Aspect: biological process
Evidence codes: IBA biological aspect of ancestor; IEA electronic annotation

A transamidation reaction that results in the cleavage of the polypeptide chain and the concomitant transfer of the GPI anchor to the newly formed carboxy-terminal amino acid of the anchored protein. The cleaved C-terminal contains the C-terminal GPI signal sequence of the newly synthesized polypeptide chain.

Genes annotated directly (1):
- gpaa1 (glycosylphosphatidylinositol anchor attachment 1): involved in, IBA

Genes annotated directly: acts upstream of or within, IEA | involved in, IBA (4):
- pigt (phosphatidylinositol glycan anchor biosynthesis class T)
- pigu (phosphatidylinositol glycan anchor biosynthesis class U)
- pigs (phosphatidylinositol glycan anchor biosynthesis class S)
- pigk (phosphatidylinositol glycan anchor biosynthesis class K)

Identifier: GO:0016255
Parent terms: is a protein maturation; part of GPI anchored protein biosynthesis
